# response to zinc ion

Organism: Arabidopsis thaliana
Source: Gene Ontology annotations
Aspect: biological process
Evidence codes: IDA direct assay; IEA electronic annotation; IEP expression pattern; IMP mutant phenotype; ISS sequence or structural similarity

Any process that results in a change in state or activity of a cell or an organism (in terms of movement, secretion, enzyme production, gene expression, etc.) as a result of a zinc ion stimulus.

Genes annotated directly (47):
- GRP7 (cold, circadian rhythm, and rna binding 2): acts upstream of or within, IEP PMID:19880396 | involved in, IEA
- ATMDAR2 (Pyridine nucleotide-disulfide oxidoreductase family protein): acts upstream of or within, IEP PMID:19880396
- AT4G31510 (major centromere autoantigen B-like protein): acts upstream of or within, IMP PMID:18980652
- JAL33 (Mannose-binding lectin superfamily protein): acts upstream of or within, IEP PMID:19880396
- c-NAD-MDH1 (Lactate/malate dehydrogenase family protein): acts upstream of or within, IEP PMID:19880396
- CCR1: acts upstream of or within, IEP PMID:19880396 | involved in, IEA
- AT3G09200 (Ribosomal protein L10 family protein): acts upstream of or within, IEP PMID:19880396
- AT3G07720 (Galactose oxidase/kelch repeat superfamily protein): acts upstream of or within, IEP PMID:19880396
- HMA4 (heavy metal atpase 4): acts upstream of or within, IMP PMID:15498553
- PDIL1-1 (PDI-like 1-1): acts upstream of or within, IEP PMID:19880396
- AT1G57720 (Translation elongation factor EF1B, gamma chain): acts upstream of or within, IEP PMID:19880396
- cICDH (cytosolic NADP+-dependent isocitrate dehydrogenase): acts upstream of or within, IEP PMID:19880396
- OASA2 (O-acetylserine (thiol) lyase (OAS-TL) isoform A2): acts upstream of or within, IEP PMID:14690510
- MYB10 (myb domain protein 10): involved in, ISS
- PAB1: acts upstream of or within, IEP PMID:19880396
- MYB72 (myb domain protein 72): involved in, IDA PMID:18088336; IEP PMID:18088336
- bZIP19 (Basic-leucine zipper (bZIP) transcription factor family protein): acts upstream of or within, IEP PMID:20479230 | involved in, IEA
- NAS2 (nicotianamine synthase 2): acts upstream of or within, IEP PMID:14690510
- NRAMP3 (natural resistance-associated macrophage protein 3): acts upstream of or within, IEP PMID:14690510
- DHAR1 (dehydroascorbate reductase): acts upstream of or within, IEP PMID:19880396
- AT2G32520 (alpha/beta-Hydrolases superfamily protein): acts upstream of or within, IEP PMID:19880396
- ZIP9 (ZIP metal ion transporter family): acts upstream of or within, IEP PMID:14690510
- YSL2 (YELLOW STRIPE like 2): acts upstream of or within, IEP PMID:15753101
- PME3 (pectin methylesterase 3): involved in, IMP PMID:23826687
- AQI (Peptidase M20/M25/M40 family protein): acts upstream of or within, IEP PMID:19880396
- PBA1 (N-terminal nucleophile aminohydrolases (Ntn hydrolases) superfamily protein): acts upstream of or within, IEP PMID:19880396
- FER1 (ferretin 1): acts upstream of or within, IEP PMID:19880396
- MEE31 (Mannose-6-phosphate isomerase, type I): involved in, IEP PMID:18755683; IEA
- SAP10 (stress-associated protein 10): acts upstream of or within, IMP PMID:21695274
- bZIP23 (Basic-leucine zipper (bZIP) transcription factor family protein): acts upstream of or within, IEP PMID:20479230 | involved in, IEA
- LysoPL2 (lysophospholipase 2): acts upstream of or within, IEP PMID:20345607
- ATMS1 (Cobalamin-independent synthase family protein): acts upstream of or within, IEP PMID:19880396
- ZIF1 (zinc induced facilitator 1): acts upstream of or within, IEP PMID:17277087
- AT3G02530 (TCP-1/cpn60 chaperonin family protein): acts upstream of or within, IEP PMID:19880396
- DIN9 (Mannose-6-phosphate isomerase, type I): involved in, IEP PMID:18755683; IEA
- WAKL4 (wall associated kinase-like 4): acts upstream of or within, IEP PMID:16286448
- ZAT (zinc transporter): involved in, IMP PMID:23826687
- TPI (triosephosphate isomerase): acts upstream of or within, IEP PMID:19880396
- MLP328 (MLP-like protein 328): acts upstream of or within, IEP PMID:19880396
- AT5G21940 (hybrid signal transduction histidine kinase M-like protein): acts upstream of or within, IMP PMID:18980652
- GSTF2 (glutathione S-transferase PHI 2): acts upstream of or within, IEP PMID:19880396
- MSD1 (manganese superoxide dismutase 1): acts upstream of or within, IEP PMID:19880396
- PAA1: acts upstream of or within, IEP PMID:19880396
- GSTF9 (glutathione S-transferase PHI 9): acts upstream of or within, IEP PMID:19880396
- OXS3 (oxidative stress 3): acts upstream of or within, IMP PMID:18980652
- AT2G38380 (Peroxidase superfamily protein): acts upstream of or within, IEP PMID:19880396
- MTPA2 (metal tolerance protein A2): acts upstream of or within, IEP PMID:16709200

Further genes annotated to more specific terms (3):
- ZIP3 (zinc transporter 3 precursor)
- ZIP5 (zinc transporter 5 precursor)
- HMA1 (heavy metal atpase 1)

Identifier: GO:0010043
Synonyms: response to zinc
Parent terms: is a response to metal ion
Child terms with annotated genes: stress response to zinc ion (5)
